Organism: Homo sapiens
Source: DGIdb

Targets (7):
- GRIN2B (glutamate ionotropic receptor NMDA type subunit 2B): TdgClinicalTrial
- GRIN2D (glutamate ionotropic receptor NMDA type subunit 2D): TdgClinicalTrial
- GRIN3A (glutamate ionotropic receptor NMDA type subunit 3A): TdgClinicalTrial
- GRIN3B (glutamate ionotropic receptor NMDA type subunit 3B): TdgClinicalTrial
- GRIN2A (glutamate ionotropic receptor NMDA type subunit 2A): TdgClinicalTrial
- GRIN1 (glutamate ionotropic receptor NMDA type subunit 1): TdgClinicalTrial
- GRIN2C (glutamate ionotropic receptor NMDA type subunit 2C): TdgClinicalTrial

Compound: NEU-2000
